Gene set: GOBP_HISTAMINE_TRANSPORT
Species: Homo sapiens
Database: MSigDB 2026.2.Hs, GO biological process
Description: histamine transport
Exact source: GO:0051608

Members (13):
- CSF2 (colony stimulating factor 2)
- LYN (LYN proto-oncogene, Src family tyrosine kinase)
- SNX4 (sorting nexin 4)
- PLA2G3 (phospholipase A2 group III)
- SLC22A3 (solute carrier family 22 member 3)
- SLC22A2 (solute carrier family 22 member 2)
- VAMP7 (vesicle associated membrane protein 7)
- SNAP23 (synaptosome associated protein 23)
- SLC29A4 (solute carrier family 29 member 4)
- SLC18A2 (solute carrier family 18 member A2)
- BTK (Bruton tyrosine kinase)
- VAMP8 (vesicle associated membrane protein 8)
- EDN1 (endothelin 1)
